GO term: NAD+ binding
Species: Candida dubliniensis CD36
Database: Gene Ontology annotations
Description: Binding to the oxidized form, NAD, of nicotinamide adenine dinucleotide, a coenzyme involved in many redox and biosynthetic reactions.
Identifier: GO:0070403
Synonyms: NAD (oxidized) binding; oxidized NAD binding; oxidized nicotinamide adenine dinucleotide binding
Parent terms: is a anion binding; is a NAD binding
Aspect: molecular function
Evidence codes: IEA electronic annotation

Genes annotated directly: enables, IEA (6):
HST1, HST3, ERG1, SIR2, HST2, CD36_02540
